Organism: Homo sapiens
Source: miEAA, NPInter mature

microRNAs (14):
hsa-miR-154-3p, hsa-miR-16-2-3p, hsa-miR-195-3p, hsa-miR-198, hsa-miR-216a-3p, hsa-miR-4279, hsa-miR-513b-5p, hsa-miR-520a-3p, hsa-miR-525-3p, hsa-miR-548e-3p, hsa-miR-551b-3p, hsa-miR-590-3p, hsa-miR-615-3p, hsa-miR-760

microRNA set: ACOX1
